Gene list: VSX1 human tf ARCHS4 coexpression
Species: Homo sapiens
Database: Enrichr library ARCHS4 TFs Coexp
Set type: genes whose expression correlates most with the named gene across public RNA-seq samples
Resource: http://amp.pharm.mssm.edu/archs4

Genes (299):
ABC7-42404400C24.1 ABCA9 ABCB9 AC002429.5 AC016712.1 AC066615.1 AC073065.3 AC073072.1 AC083899.1 AC111200.2 AC144530.1 AC156455.2 ACKR2 ACOXL ADGRD2 AKAP5 AL049794.1 AL365202.1 AMD1P4 ANKRD36B AP003068.18 AP006285.1 AP006285.2 AP1S3 AP3B2
AP4S1 ASB18 ATP1A4 ATP5MGL BNIP3P28 C12orf76 C18orf32 C1orf167 C2orf68 C2orf81 C2orf92 C4orf36 CA5A CA5B CABP4 CATIP CATSPER2 CATSPER2P1 CATSPERB CCDC122 CDKL3 CDKL5 CEACAM19 CEACAM22P CEP89
CFAP74 CFAP97D1 CFL1P1 CHST6 CLC CRPPA CRX CRYBB2P1 CSTL1 CTB-134H23.3 CTC-281F24.3 CTC-303L1.1 CTD-2521M24.4 CYB5R5 CYP46A1 CYSLTR1 DACH1 DCDC1 DISP2 DNM1P46 DOCK8-AS1 DOK6 DPYSL2 DYNAP DZANK1
EFCAB3 EFCAB5 EFCAB6 EPB41L4A EPS15P1 ETNK1 F2RL3 FAAP24 FADS6 FAM153CP FAM221A FAM74A4 FBXL20 FBXO48 FER1L5 FKBP11 FOXL2NB FRMPD3 GABPB2 GEMIN6 GFOD2 GPR12 GPR137C GPR82 GRM6
GSG1 GTF2IP7 GTF2IRD2 HCAR1 HDC HLA-L HMGB1P39 HTR3B HYAL4 HYKK IAH1 IARS2P1 IFT38 IGFL4 INSL6 IPO5P1 IZUMO2 KB-1980E6.2 KCNG4 KCNK3 KCNV1 KCTD19 KIF6 KIR3DX1 LAMTOR3
LETM2 LGSN LHFPL5 LINC02210 LINC02898 LRRC74B LYPD5 LYRM7 MAGEH1 MAGIX MAP3K13 MAS1 MCF2L2 MGAT4C MGAT4EP MKRN9P MOGAT3 MPLKIP MPV17L MRLN MRPS17P1 MTND4P30 MYO18A NDE1P2 NMNAT1
NOS1 NPAP1 NPFFR1 NUBPL NUDT3 NUGGC OLA1P3 OPA3 OPN1SW OPRM1 OR11A1 OR7D2 OR7E94P OTUD6A P2RX5-TAX1BP3 PAPOLG PATE4 PCBD2 PCDHA10 PCDHA4 PCDHA9 PCDHB13 PCDHGA8 PDE4C PDE6B
PDXDC2P PEAK3 PGBD4 PGBD5 PKD1L2 PLA2G4C PLA2G4D PNPLA1 POU5F2 PRSS27 PXMP4 RAD51D RAD52 RASGRP3 RAX2 REDIC1 RGPD5 RHEX RP1-217P22.2 RP11-111M22.2 RP11-123C21.2 RP11-153M7.3 RP11-169L17.3 RP11-203I2.2 RP11-226E21.4
RP11-252A24.2 RP11-286N22.8 RP11-307A17.2 RP11-33B1.1 RP11-386I23.1 RP11-428G5.7 RP11-455G16.1 RP11-480I12.9 RP11-483G21.3 RP11-484L7.2 RP11-515E23.1 RP11-586D19.1 RP11-722G7.1 RP11-749H20.3 RP1L1 RP4-635E18.9 RP5-1000K24.2 RPS6KA5 RRN3P1 SAG SAR1B SCRG1 SEC22A SENP7 SH2D6
SLC14A2 SLC1A6 SLC22A25 SLC30A2 SLC35E3 SLC9A4 SNRNP35 SPATA6L SPDYE21 SPIRE2 SRARP SRGAP1 SSBP2 STOML1 STRC SULT1C4 SULT1C5P TBC1D19 TCF23 TLCD2 TLL2 TMC7 TMEM105 TMEM116 TMEM192
TMEM213 TMPRSS11BNL TOR1AIP2 TRAPPC2 TRIM73 TSLIG3C TSPAN31 TTC3 TTPA TUBGCP4 U2AF1L4 USHBP1 USP29 USP9YP21 WDPCP WDR73 WDR93 XX-CR54.1 XXBAC-BCX105G6.12 YWHAQP5 ZBTB8B ZDHHC15 ZKSCAN3 ZNF268 ZNF283
ZNF286B ZNF37A ZNF382 ZNF383 ZNF385C ZNF396 ZNF429 ZNF471 ZNF506 ZNF556 ZNF562 ZNF665 ZNF695 ZNF7 ZNF716 ZNF726 ZNF766 ZNF774 ZNF788P ZNF793 ZNF835 ZNF891 ZNF969P ZNF99
